Organism: Homo sapiens
Source: Biocyc, Enrichment Map gene sets

Genes (4):
TH, DDC, PNMT, DBH

Pathway: catecholamine biosynthesis
Identifier: PWY66-301
